Organism: Mus musculus
Source: MSigDB 2026.2.Mm, Mammalian Phenotype Ontology

Members (22):
Adam17, Bmp4, Cpap, Cyp1b1, Foxc1, Foxc2, Foxe3, Foxf2, Kera, Lgr4, Lmx1b, Lyst, Pax6, Prss56, Pxdn, Sh3pxd2b, Spns2, Stk35, Trpv4, Tyr, Vav2, Zeb1

Set: MP_ABNORMAL_AQUEOUS_DRAINAGE_SYSTEM_MORPHOLOGY
any structural anomaly of the structures associated with drainage of the aqueous humor from the eye, that include the trabecular meshwork, Schlemm's canal, the uveoscleral network, and the aqueous veins
Exact source: MP:0005198
